positive regulation of receptor signaling pathway via JAK-STAT
Canis lupus familiaris, Gene Ontology annotations

Any process that activates or increases the frequency, rate or extent of the JAK-STAT signaling pathway activity.

Identifier: GO:0046427
Synonyms: up regulation of JAK-STAT cascade; up-regulation of JAK-STAT cascade; upregulation of JAK-STAT cascade
Parent terms: is a regulation of receptor signaling pathway via JAK-STAT; is a positive regulation of receptor signaling pathway via STAT
Regulates: positively regulates cell surface receptor signaling pathway via JAK-STAT
Aspect: biological process
Evidence codes: IBA biological aspect of ancestor; IEA electronic annotation; ISS sequence or structural similarity

Genes annotated directly (1):
- LEP (leptin): involved in, IBA; IEA; ISS

Genes annotated directly: involved in, IEA (11):
- CAMK2A (calcium/calmodulin dependent protein kinase II alpha)
- EP300 (E1A binding protein p300)
- ERBB4 (erb-b2 receptor tyrosine kinase 4)
- HES5 (hes family bHLH transcription factor 5)
- IL10RA (interleukin 10 receptor subunit alpha)
- IL10RB (interleukin 10 receptor subunit beta)
- IL5 (interleukin 5)
- IL6 (interleukin 6)
- NOTCH1 (notch receptor 1)
- PRL (prolactin)
- USP1 (ubiquitin specific peptidase 1)

Genes annotated directly: involved in, IBA (4):
- IL10 (interleukin 10)
- CSF2RA (colony stimulating factor 2 receptor subunit alpha)
- LOC100686341 (granulocyte-macrophage colony-stimulating factor receptor subunit alpha-like)
- GHR (growth hormone receptor)

Genes annotated directly: involved in, IBA; IEA (4):
IL26, GH1, KIT, IL7R
